G protein-coupled bile acid receptor activity
Mus musculus, Gene Ontology annotations

Combining with an extracellular bile acid and transmitting the signal across the membrane by activating an associated G-protein; promotes the exchange of GDP for GTP on the alpha subunit of a heterotrimeric G-protein complex.

Identifier: GO:0038182
Synonyms: G-protein coupled bile acid receptor activity
Parent terms: is a G protein-coupled receptor activity
Aspect: molecular function
Evidence codes: IBA biological aspect of ancestor; IDA direct assay; IEA electronic annotation; ISO sequence orthology

Genes annotated directly (2):
- Gpbar1 (G protein-coupled bile acid receptor 1): enables, IDA (part of energy homeostasis; part of adenylate cyclase-activating G protein-coupled bile acid receptor signaling pathway) PMID:16400329; IBA; ISO
- Mrgpre (MAS-related GPR, member E): enables, IDA (part of adenylate cyclase-activating G protein-coupled bile acid receptor signaling pathway; occurs in plasma membrane) PMID:40446798; IEA; ISO

Genes annotated directly: enables, ISO (14):
- Mrgpra1 (MAS-related GPR, member A1)
- Mrgpra2a (MAS-related GPR, member A2A)
- Mrgpra2b (MAS-related GPR, member A2B)
- Mrgpra3 (MAS-related GPR, member A3)
- Mrgpra4 (MAS-related GPR, member A4)
- Mrgpra5 (MAS-related GPR, member A5)
- Mrgpra6 (MAS-related GPR, member A6)
- Mrgpra7 (MAS-related GPR, member A7)
- Mrgpra8 (MAS-related GPR, member A8)
- Mrgpra9 (MAS-related GPR, member A9)
- Mrgprb4 (MAS-related GPR, member B4)
- Mrgprb8 (MAS-related GPR, member B8)
- Mrgprx1 (MAS-related GPR, member X1)
- Mrgprx2 (MAS-related GPR, member X2)
